Organism: Gallus gallus
Source: Gene Ontology annotations
Aspect: biological process
Evidence codes: IEA electronic annotation

Genes annotated directly: involved in, IEA (8):
- ALOX5AP (arachidonate 5-lipoxygenase activating protein)
- LTC4S
- LTC4SL
- MGST3 (microsomal glutathione S-transferase 3)
- MGST2 (microsomal glutathione S-transferase 2)
- DPEP1 (dipeptidase 1)
- DPEP2 (dipeptidase 2)
- LTA4H

Further genes annotated to more specific terms (3):
- ALOX5 (arachidonate 5-lipoxygenase)
- GGT5 (gamma-glutamyltransferase 5)
- PLA2G4A (phospholipase A2 group IVA)

GO term: leukotriene metabolic process
The chemical reactions and pathways involving leukotriene, a pharmacologically active substance derived from a polyunsaturated fatty acid, such as arachidonic acid.
Identifier: GO:0006691
Synonyms: leukotriene metabolism
Parent terms: is a icosanoid metabolic process
Child terms with annotated genes: leukotriene biosynthetic process (7); leukotriene catabolic process (2); leukotriene A4 metabolic process (1)
